Organism: Homo sapiens
Source: Enrichr library DisGeNET
Set type: genes associated with a disease
Resource: https://www.disgenet.org

Genes (16):
- AIP (AHR interacting HSP90 co-chaperone)
- ANGPT1 (angiopoietin 1)
- APRT (adenine phosphoribosyltransferase)
- COASY (Coenzyme A synthase)
- FGF23 (fibroblast growth factor 23)
- GBP1 (guanylate binding protein 1)
- GH1 (growth hormone 1)
- GHR (growth hormone receptor)
- GNAS (GNAS complex locus)
- IL6 (interleukin 6)
- MAS1 (MAS1 proto-oncogene, G protein-coupled receptor)
- MEN1 (menin 1)
- MTG1 (mitochondrial ribosome associated GTPase 1)
- PRKAR1A (protein kinase cAMP-dependent type I regulatory subunit alpha)
- TM7SF2 (transmembrane 7 superfamily member 2)
- TSHR (thyroid stimulating hormone receptor)

Set: McCune-Albright Syndrome
